developmental and epileptic encephalopathy 4
Rattus norvegicus, Alliance of Genome Resources disease annotations

A developmental and epileptic encephalopathy characterized by onset of tonic seizures in early infancy and severely impaired psychomotor development that has material basis in heterozygous mutation in the STXBP1 gene on chromosome 9q34.1.

Identifier: DOID:0080436
Synonyms: DEE4; early infantile epileptic encephalopathy 4; EIEE4; STXBP1-related disorder
Parent terms: is a early infantile epileptic encephalopathy; is a autosomal dominant disease; is a developmental and epileptic encephalopathy
Evidence codes: IEA electronic annotation

Associated genes (2):
- Stxbp1 (syntaxin binding protein 1): implicated via orthology, IEA based on Rop (Dme), STXBP1 (Hsa)
- Stxbp2 (syntaxin binding protein 2): implicated via orthology, IEA based on Rop (Dme)
